Relations of Homo sapiens ANO5 in curated interaction databases, through Pathway Commons

ANO5 interacts with DDX39A (BioGRID) [PMID 32393512]; EGFR (IntAct/BioGRID) [PMID 24189400]; MARCHF4 (BioGRID) [PMID 33961781]; MS4A15 (BioGRID) [PMID 33961781]; MYCN (BioGRID) [PMID 35013218]; NUP155 (BioGRID) [PMID 34079125]; NUP50 (BioGRID) [PMID 34079125]; OR10H2 (BioGRID) [PMID 33961781]; PTGIR (IntAct/BioGRID) [PMID 28514442, 33961781]; TMC4 (BioGRID) [PMID 33961781]; ZDHHC12 (BioGRID) [PMID 33961781].